# SAADL

Organism: Caenorhabditis elegans
Source: WormBase anatomy annotations

Ring interneuron, anteriorly projecting process that runs sublaterally

Genes expressed here (29):
- gpa-11 (Guanine nucleotide-binding protein alpha-11 subunit): uncertain, WBPaper00060815
- lad-2 (Ig-like domain-containing protein;Neuroglian): WBPaper00031430; WBPaper00060815 | enriched, WBPaper00065841
- unc-130 (Forkhead box protein unc-130): WBPaper00040986
- rig-5 (Ig-like domain-containing protein): WBPaper00033047 | enriched, WBPaper00065841
- zfh-2 (Zinc Finger and Homeobox;Zinc finger homeobox protein 4;Zinc finger protein): WBPaper00060123 | enriched, WBPaper00065841
- rig-6 (Contactin rig-6): WBPaper00033047 | enriched, WBPaper00065841
- ceh-24 (Homeobox protein ceh-24): WBPaper00060123 | enriched, WBPaper00065841
- flp-12 (FMRF-Like Peptide): WBPaper00024197 | enriched, WBPaper00065841
- srx-113 (7TM GPCR serpentine receptor class x (Srx) domain-containing protein): uncertain, WBPaper00060815
- ceh-89 (Homeodomain-only protein): WBPaper00060123 | enriched, WBPaper00065841
- grk-2 (G protein-coupled receptor kinase 2): WBPaper00053144
- nlp-49 (Neuropeptide-Like Protein): WBPaper00055247 | enriched, WBPaper00065841
- flp-7 (TPMQRSSMVRF-amide 2): WBPaper00024197; WBPaper00060815 | enriched, WBPaper00065841
- ceh-9 (Homeobox protein ceh-9): WBPaper00060123; WBPaper00060815 | enriched, WBPaper00065841
- glr-4 (GLutamate Receptor family (AMPA)): WBPaper00004567; WBPaper00060815 | enriched, WBPaper00065841
- srx-3 (7TM GPCR serpentine receptor class x (Srx) domain-containing protein): WBPaper00053510
- syg-1 (Ig-like domain-containing protein;Synaptogenesis protein syg-1): uncertain, WBPaper00033047
- acc-1 (Acetylcholine-gated chloride channel subunit acc-1;Ligand-gated ion channel 50): WBPaper00049020 | enriched, WBPaper00065841
- pdf-1 (Pigment dispersing factor homolog pdf-1): WBPaper00041718; WBPaper00060815 | enriched, WBPaper00065841
- lim-4 (LIM/homeobox protein lim-4): WBPaper00003593; WBPaper00060123; WBPaper00060815 | enriched, WBPaper00065841
- unc-17 (Vesicular acetylcholine transporter unc-17): WBPaper00049020
- acc-2 (Acetylcholine-gated chloride channel subunit acc-2): uncertain, WBPaper00060815
- unc-42 (Homeobox protein unc-42): WBPaper00003555; WBPaper00060123; WBPaper00060815; 1 more | enriched, WBPaper00065841
- sox-3 (Transcription factor sox-3): WBPaper00047042 | enriched, WBPaper00065841
- unc-8 (Degenerin unc-8): WBPaper00060815 | enriched, WBPaper00065841
- npr-1 (Neuropeptide receptor npr-1): WBPaper00005512
- lgc-52 (Ligand-gated ion channel 50): WBPaper00061787 | enriched, WBPaper00065841
- acr-15 (Acetylcholine receptor subunit alpha-type acr-15): WBPaper00028761
- lin-41 (Protein lin-41): WBPaper00061922

Genes expressed here: WBPaper00060123 (14):
ceh-100 ceh-18 ceh-21 ceh-30 ceh-38 ceh-39 ceh-41 ceh-44 ceh-48 ceh-58 ceh-74 ceh-82 ceh-88 vab-3

Genes expressed here: WBPaper00060815 (4):
acr-2 srh-15 C15C8.4 gcy-2

Genes expressed here: enriched, WBPaper00065841 (181):
lgc-47, asic-1, F19C6.3, lin-2, Y73B6BL.270, iglr-1, srdf-2.2, C26G2.2, stg-1, ser-4, somi-1, F09B9.5, W05E10.2, unc-49, Y18H1A.18, efn-2, T26C5.2, F59A7.14, T15B12.1, F16C3.1, R13H4.6, twk-48, Y41E3.465, agr-1, ugt-50,
T12D8.9, srsy-2, twk-29, C24D10.49, exp-2, irk-3, Y22D7AR.12, sup-9, nssp-58, pll-1, ZC487.1, nrx-1, W05F2.8, maf-1, apt-9, kvs-1, glb-11, Y73E7A.3, K02A2.5, rbf-1, rpy-1, tag-68, pgp-8, sre-4, K07C11.7,
K01A6.6, Y67H2A.9, gap-1, tmc-1, sto-2, nssp-11, dop-4, cpna-5, marc-5, twk-49, F36G3.3, nlp-50, try-4, nssp-40, R12B2.8, nssp-52, glc-2, gbb-2, ZK1055.2, hot-8, T01B10.5, mom-5, F46B6.2, F08G5.19, Y51F10.4,
ZC178.2, frpr-11, sng-1, gar-2, igcm-4, sod-4, zag-1, C48E7.6, gar-1, flp-19, F49E10.4, mec-9, Y57G11B.4, lron-15, H39E23.2, ZK1067.4, twk-43, srab-7, mec-1, F46C8.3, unc-77, C50H11.13, nhr-158, lron-5, him-6,
Y39A3B.1, glb-4, lron-6, dnj-4, ZK1307.7, glr-5, twk-13, nssp-33, efn-4, flp-2, hch-1, unc-75, tsp-7, ZK265.7, cpin-1, sol-2, sol-1, tsp-20, H04M03.12, zyx-1, unc-3, glb-20, del-1, gopc-1, nssp-23,
kvs-2, Y53F4B.12, fbxa-125, pde-1, M02E1.4, K07D4.4, msa-1, rhgf-1, T01C1.4, H43I07.4, snt-7, mtcl-1, C33H5.16, neto-1, cfz-2, Y52B11A.4, F20B6.4, mgl-2, vab-19, frpr-18, Y47A7.2, hsp-70, ZC155.2, F46C5.2, cah-5,
lron-14, arrd-6, lgc-42, F59B8.1, nlp-9, glb-7, srt-49, F53F8.6, AH9.6, nssp-77, ZK353.10, gcy-34, egl-36, lron-9, cest-19, Y53F4B.51, ZC487.2, C38C3.6, sru-26, twk-35, nlp-64, acc-4, nssp-15, ace-3, F08G5.3,
T27A10.2, tkr-3, chst-1, M03E7.1, trp-2, srlf-7

Identifier: WBbt:0005007
Parent terms: is a SAA; is a head neuron; is a embryonic cell; part of ventral ganglion (ant)
